regulation of hippo signaling
Sus scrofa, Gene Ontology annotations

Any process that modulates the frequency, rate or extent of hippo signaling.

Identifier: GO:0035330
Synonyms: regulation of hippo signaling pathway
Parent terms: is a regulation of intracellular signal transduction
Regulates: regulates hippo signaling
Child terms with annotated genes: negative regulation of hippo signaling (20); positive regulation of hippo signaling (12)
Aspect: biological process
Evidence codes: IBA biological aspect of ancestor; IEA electronic annotation

Genes annotated directly (5):
- NEK8 (NIMA related kinase 8): involved in, IBA; IEA
- NF2 (NF2, moesin-ezrin-radixin like (MERLIN) tumor suppressor): involved in, IBA; IEA
- NUAK2 (NUAK family kinase 2): involved in, IEA
- WWC1 (WW and C2 domain containing 1): involved in, IBA; IEA
- WWC3 (WWC family member 3): involved in, IBA

Further genes annotated to more specific terms (29):
AARS1, ARRDC3, CIT, DLG5, FRMD1, FRMD6, LIMD1, MAP2K3, MAPK14, MARK3, PPP2CA, PPP2R1A, PRP4K, PTPN14, PTPN21, SCHIP1, SHANK2, SIKE1, SOX11, SRC, STRIP1, STRIP2, STRN4, TIAL1, VCP,
WTIP, WWC2, YAP1, ZDHHC18
